Organism: Homo sapiens
Source: Enrichr library Virus-Host PPI P-HIPSTer 2020
Set type: human proteins that interact, or are predicted to interact, with a virus or viral protein
Resource: http://phipster.org/

Genes (20):
- APP (amyloid beta precursor protein)
- ATM (ATM serine/threonine kinase)
- BRCA1 (BRCA1 DNA repair associated)
- CDK2 (cyclin dependent kinase 2)
- CSNK2A1 (casein kinase 2 alpha 1)
- GRB2 (growth factor receptor bound protein 2)
- ITGA4 (integrin subunit alpha 4)
- NPM1 (nucleophosmin 1)
- SFN (stratifin)
- SRC (SRC proto-oncogene, non-receptor tyrosine kinase)
- STAT1 (signal transducer and activator of transcription 1)
- TERF1 (telomeric repeat binding factor 1)
- TERF2 (telomeric repeat binding factor 2)
- TRIB3 (tribbles pseudokinase 3)
- YWHAB (tyrosine 3-monooxygenase/tryptophan 5-monooxygenase activation protein beta)
- YWHAE (tyrosine 3-monooxygenase/tryptophan 5-monooxygenase activation protein epsilon)
- YWHAG (tyrosine 3-monooxygenase/tryptophan 5-monooxygenase activation protein gamma)
- YWHAH (tyrosine 3-monooxygenase/tryptophan 5-monooxygenase activation protein eta)
- YWHAQ (tyrosine 3-monooxygenase/tryptophan 5-monooxygenase activation protein theta)
- YWHAZ (tyrosine 3-monooxygenase/tryptophan 5-monooxygenase activation protein zeta)

Gene set: Human astrovirus 4 capsid precursor protein
